intracellular accumulation of glycerol
Caenorhabditis elegans, Gene Ontology annotations

The accumulation of glycerol within a cell, for example by increased glycerol biosynthesis combined with decreased permeability of the cell membrane to glycerol, in response to the detection of a hyperosmotic environment.

Identifier: GO:0006973
Parent terms: is a cellular homeostasis; part of cellular hyperosmotic response
Aspect: biological process
Evidence codes: IGI genetic interaction

Genes annotated directly (1):
- gpdh-2 (Glycerol-3-phosphate dehydrogenase;putative glycerol-3-phosphate dehydrogenase 2): involved in, IGI with SGD:S000004103 PMID:10393177
